syndromic X-linked intellectual disability Cabezas type
Rattus norvegicus, Rat Genome Database disease ontology annotations

A syndromic X-linked intellectual disability characterized by intellectual deficit, muscle wasting, short stature, hypogonadism, and abnormal gait, with variable occurrence of prominent lower lip, kyphosis, joint hyperextensibility, tremor, decreased fine motor coordination and impaired speech that has material basis in mutation in the CUL4B gene on chromosome Xq24.

Identifier: DOID:0060822
Synonyms: Cabezas syndrome; Cabezas syndrome; syndromic X-linked mental retardation 15; Cabezas X-Linked Mental Retardation Syndrome; CUL4B-RELATED X-LINKED INTELLECTUAL DISABILITY; mental retardation, X-linked, syndromic 15 (Cabezas type); MRSS
Parent terms: is a syndromic X-linked intellectual disability; is a hypogonadism; is a Growth Disorders
Evidence codes: ISO sequence orthology

Genes annotated directly (1):
- Cul4b (cullin 4B): ISO from OMIM; ISO from ClinVar PMID:17236139
